Organism: Mus musculus
Source: Gene Ontology annotations
Aspect: biological process
Evidence codes: IBA biological aspect of ancestor; IDA direct assay; IEA electronic annotation; IGI genetic interaction; IMP mutant phenotype; ISO sequence orthology; ISS sequence or structural similarity

Genes annotated directly (19):
- Adrb2 (adrenergic receptor, beta 2): involved in, ISO
- Ahcyl1 (S-adenosylhomocysteine hydrolase-like 1): acts upstream of or within, IGI with Slc4a4 PMID:16769890 | involved in, IEA; ISO
- Akt1 (Akt serine/threonine kinase 1): acts upstream of or within, IDA PMID:17715136; IMP PMID:17715136; ISO
- Akt2 (Akt serine/threonine kinase 2): acts upstream of or within, ISO
- Akt3 (Akt serine/threonine kinase 3): acts upstream of or within, ISO
- Ank3 (ankyrin 3, epithelial): involved in, ISS; ISO
- Cnksr3 (Cnksr family member 3): involved in, IMP PMID:19567370
- Cntn1 (contactin 1): acts upstream of or within, IMP PMID:16029194
- Cxcl1 (C-X-C motif chemokine ligand 1): involved in, ISO
- Fgf12 (fibroblast growth factor 12): acts upstream of or within, IGI with Fgf14 PMID:17678857
- Fgf14 (fibroblast growth factor 14): acts upstream of or within, IGI with Fgf12 PMID:17678857
- Gnas (GNAS complex locus): involved in, ISO
- Ikbkb (inhibitor of kappaB kinase beta): acts upstream of or within, IGI with Nedd4l PMID:18981174
- Mllt6 (myeloid/lymphoid or mixed-lineage leukemia; translocated to, 6): acts upstream of or within, IMP PMID:21546577
- Nedd4l (neural precursor cell expressed, developmentally down-regulated gene 4-like): acts upstream of or within, IGI with Ikbkb PMID:18981174
- Nkx2-5 (NK2 homeobox 5): involved in, IMP PMID:18689573
- Prss8 (serine protease 8 (prostasin)): acts upstream of or within, IGI with Scnn1a PMID:16941024; IGI with Scnn1g PMID:16941024; IGI with Scnn1b PMID:16941024 | involved in, IBA
- Sgk1 (serum/glucocorticoid regulated kinase 1): acts upstream of or within, ISO
- Wnk3 (WNK lysine deficient protein kinase 3): involved in, ISS; IEA; ISO

Genes annotated directly: involved in, IEA; ISO (6):
Scn3b, Scn4b, Scn5a, Scn1b, Gpd1l, Scn2b

Further genes annotated to more specific terms (20):
- Arf1 (ARF GTPase 1)
- Atp1b1 (ATPase, Na+/K+ transporting, beta 1 polypeptide)
- Atp1b2 (ATPase, Na+/K+ transporting, beta 2 polypeptide)
- Atp1b3 (ATPase, Na+/K+ transporting, beta 3 polypeptide)
- Chp1 (calcineurin-like EF hand protein 1)
- Dnm2 (dynamin 2)
- Fgf13 (fibroblast growth factor 13)
- Fxyd1 (FXYD domain-containing ion transport regulator 1)
- Fxyd2 (FXYD domain-containing ion transport regulator 2)
- Fxyd3 (FXYD domain-containing ion transport regulator 3)
- Fxyd4 (FXYD domain-containing ion transport regulator 4)
- Fxyd5 (FXYD domain-containing ion transport regulator 5)
- Fxyd6 (FXYD domain-containing ion transport regulator 6)
- Fxyd7 (FXYD domain-containing ion transport regulator 7)
- Gper1 (G protein-coupled estrogen receptor 1)
- Kif5b (kinesin family member 5B)
- Nos1 (nitric oxide synthase 1, neuronal)
- Stk39 (serine/threonine kinase 39)
- Tesc (tescalcin)
- Wnk2 (WNK lysine deficient protein kinase 2)

GO term: positive regulation of sodium ion transport
Any process that increases the frequency, rate or extent of the directed movement of sodium ions (Na+) into, out of or within a cell, or between cells, by means of some agent such as a transporter or pore.
Identifier: GO:0010765
Parent terms: is a regulation of sodium ion transport; is a positive regulation of monoatomic ion transport
Regulates: positively regulates sodium ion transport
Child terms with annotated genes: positive regulation of sodium ion transmembrane transport (25)
